Compound: PLATELET ACTIVATING FACTOR
Organism: Homo sapiens
Source: Probes & Drugs

Targets (7):
- HTR2C (5-hydroxytryptamine receptor 2C): biochemical pActivity 5.51
- PTAFR (platelet activating factor receptor): agonist; biochemical pActivity 8.2
- ADRA1D (adrenoceptor alpha 1D): biochemical pActivity 5.69
- DRD3 (dopamine receptor D3): biochemical pActivity 5.75
- HTR1D (5-hydroxytryptamine receptor 1D): biochemical pActivity 5.07
- TMEM97 (transmembrane protein 97): biochemical pActivity 5.74
- ADRA1B (adrenoceptor alpha 1B): biochemical pActivity 5.35
